Organism: Homo sapiens
Source: GenCC gene-disease validity submissions

Genes (1):
- CRAT (carnitine O-acetyltransferase): limited (autosomal recessive, Ambry Genetics); limited (unknown, Labcorp Genetics (formerly Invitae)) PMID:29395073 PMID:31448845

Disease: neurodegeneration with brain iron accumulation 8
Identifier: MONDO:0054764
